Organism: Mus musculus
Source: miEAA, GO Annotations indirect mature

microRNAs (14):
- mmu-miR-466i-5p
- mmu-miR-466k
- mmu-miR-27b-3p
- mmu-miR-466l-5p
- mmu-miR-122-5p
- mmu-miR-19b-3p
- mmu-miR-155-5p
- mmu-miR-15a-5p
- mmu-miR-9-5p
- mmu-miR-142a-3p
- mmu-miR-425-5p
- mmu-miR-26a-5p
- mmu-miR-466d-5p
- mmu-miR-324-3p

microRNA set: regulation of hair cycle (GO:0042634)
